Organism: Homo sapiens
Source: Harmonizome dataset GO Cellular Component Annotations 2025
Set type: cellular component
Association: gene-cellular component associations from curated gene annotations
Measurement: association by literature curation

Genes (30):
ANXA13, APP, DPYSL3, IGF1, NKD2, PICALM, RAB10, RAB27A, RAB27B, RAB6A, SYT1, SYT10, SYT12, SYT13, SYT15, SYT15B, SYT17, SYT2, SYT3, SYT4, SYT5, SYT6, SYT8, SYT9, SYTL1,
SYTL2, SYTL3, SYTL4, SYTL5, UNC13D

Set: exocytic vesicle
A transport vesicle that mediates transport from an intracellular compartment to the plasma membrane, and fuses with the plasma membrane to release various cargo molecules, such as proteins or hormones, by exocytosis. (Gene Ontology, GO_0070382)
Link: http://amigo.geneontology.org/amigo/term/GO:0070382
